Organism: Saccharomyces cerevisiae S288C
Source: Gene Ontology annotations
Aspect: biological process
Evidence codes: IBA biological aspect of ancestor; IDA direct assay; IEA electronic annotation

Genes annotated directly (3):
- XPT1 (xanthine phosphoribosyltransferase): involved in, IBA
- HPT1 (hypoxanthine phosphoribosyltransferase): involved in, IDA PMID:3546595; IDA PMID:7035445; IBA; IEA
- AMD1 (AMP deaminase): involved in, IEA

GO term: IMP salvage
Any process which produces inosine monophosphate from derivatives of it, without de novo synthesis.
Identifier: GO:0032264
Parent terms: is a IMP biosynthetic process; is a purine ribonucleotide salvage
